DNA N-glycosylase activity
Homo sapiens, Gene Ontology annotations

Catalysis of the removal of damaged bases by cleaving the N-C1' glycosidic bond between the target damaged DNA base and the deoxyribose sugar. The reaction releases a free base and leaves an apurinic/apyrimidinic (AP) site.

Identifier: GO:0019104
Synonyms: DNA glycosylase activity
Parent terms: is a hydrolase activity, hydrolyzing N-glycosyl compounds; is a catalytic activity, acting on DNA
Child terms with annotated genes: mismatch base pair DNA N-glycosylase activity (4); oxidized base lesion DNA N-glycosylase activity (3); alkylbase DNA N-glycosylase activity (1); deaminated base DNA N-glycosylase activity (4)
Aspect: molecular function
Evidence codes: IBA biological aspect of ancestor; IDA direct assay; IEA electronic annotation; IMP mutant phenotype; ISS sequence or structural similarity; TAS traceable author statement

Genes annotated directly (9):
- MBD4 (methyl-CpG binding domain 4, DNA glycosylase): enables, TAS
- TDG (thymine DNA glycosylase): enables, IMP PMID:18512959; IDA PMID:21862836; IDA PMID:22327402; TAS; 1 more
- NEIL3 (nei like DNA glycosylase 3): enables, IDA PMID:23755964; TAS; IEA; ISS; 1 more
- NTHL1 (nth like DNA glycosylase 1): enables, IDA PMID:10882850; IEA
- MUTYH (mutY DNA glycosylase): enables, TAS
- MPG (N-methylpurine DNA glycosylase): enables, TAS; IEA
- NEIL1 (nei like DNA glycosylase 1): enables, TAS; IEA; IBA
- SMUG1 (single-strand-selective monofunctional uracil-DNA glycosylase 1): enables, IDA PMID:11526119
- NEIL2 (nei like DNA glycosylase 2): enables, TAS; IEA

Shown not to apply (1):
- RPS3 (ribosomal protein S3): enables, TAS PMID:15707971; IDA PMID:18610840

Further genes annotated to more specific terms (4):
APEX1, OGG1, PCNA, UNG
